GO term: positive regulation of gene expression
Species: Xenopus tropicalis
Database: Gene Ontology annotations
Description: Any process that increases the frequency, rate or extent of gene expression. Gene expression is the process in which a gene's coding sequence is converted into a mature gene product (protein or RNA).
Identifier: GO:0010628
Parent terms: is a regulation of gene expression; is a positive regulation of macromolecule biosynthetic process
Regulates: positively regulates gene expression
Child terms with annotated genes: positive regulation of cytokine production (33); positive regulation of production of molecular mediator of immune response (4); negative regulation of heterochromatin formation (3); positive regulation of RNA splicing (6); positive regulation of translation (30); negative regulation of post-transcriptional gene silencing (3); negative regulation of gene silencing by regulatory ncRNA (6); positive regulation of gene expression, epigenetic (7); negative regulation of mRNA catabolic process (24); positive regulation of protein maturation (2); positive regulation of 3'-UTR-mediated mRNA stabilization (2)
Aspect: biological process
Evidence codes: IBA biological aspect of ancestor; IEA electronic annotation; ISS sequence or structural similarity

Genes annotated directly (6):
- acta2 (actin alpha 2, smooth muscle): acts upstream of or within, ISS (has input UniProtKB:E1C3A6)
- actc1 (actin, alpha, cardiac muscle 1): acts upstream of or within, ISS (has input UniProtKB:E1C3A6)
- id2 (inhibitor of DNA binding 2): acts upstream of or within, ISS
- MGC75582 (MGC75582, possible similarity to act2): acts upstream of or within, ISS (has input UniProtKB:E1C3A6)
- acta1 (actin, alpha 1, skeletal muscle): acts upstream of or within, ISS (has input UniProtKB:E1C3A6)
- olfm1 (olfactomedin 1): acts upstream of or within, ISS

Genes annotated directly: acts upstream of or within, IEA (7):
pax6 phf2 plcg2 traf2 vps35 wnt3a zpr1

Genes annotated directly: involved in, IBA (9):
- LOC105945375
- lgals9c (lectin, galactoside-binding, soluble, 9C)
- med23 (mediator complex subunit 23)
- pdcl3 (phosducin like 3)
- pde2a (phosphodiesterase 2A)
- lgals9 (galectin 9)
- zbtb7b (zinc finger and BTB domain containing 7B)
- med26 (mediator complex subunit 26)
- lgals9b (galectin 9B)

Further genes annotated to more specific terms (103):
- cnbp (CCHC-type zinc finger nucleic acid binding protein)
- hspd1 (heat shock protein family D (Hsp60) member 1)
- eri2 (ERI1 exoribonuclease family member 2)
- p2rx7 (purinergic receptor P2X, ligand gated ion channel, 7)
- eri3 (ERI1 exoribonuclease family member 3)
- tlr9 (toll like receptor 9)
- atad2 (ATPase family, AAA domain containing 2)
- tent5d (terminal nucleotidyltransferase 5D)
- LOC100496184
- jak2 (Janus kinase 2 (a protein tyrosine kinase))
- il17re (interleukin 17 receptor E)
- pabpc1 (poly(A) binding protein, cytoplasmic 1)
- fxr1 (FMR1 autosomal homolog 1)
- atad2b (ATPase family, AAA domain containing 2B)
- tp53bp1 (tumor protein p53 binding protein 1)
- LOC100488959 (meiosis-specific coiled-coil domain-containing protein MEIOC)
- LOC100495962 (toll-like receptor 8)
- il17rc (interleukin 17 receptor C)
- elavl4 (ELAV like neuron-specific RNA binding protein 4)
- nbas (NBAS subunit of NRZ tethering complex)
- p2rx7.2 (P2X purinoceptor 7 gene 2)
- nck1 (NCK adaptor protein 1)
- zcchc4 (zinc finger CCHC-type containing 4)
- upf3b (UPF3B, regulator of nonsense mediated mRNA decay)
- prr16 (proline rich 16)
- rbm24 (RNA binding motif protein 24)
- cirbp (cold inducible RNA binding protein)
- larp4b (La ribonucleoprotein domain family member 4B)
- LOC116409470
- jmjd4 (jumonji domain containing 4)
- ripk2 (receptor interacting serine/threonine kinase 2)
- panx3 (pannexin 3)
- XB5720005 (provisional ortholog of NFAT activating protein with ITAM motif 1)
- elavl1 (ELAV like RNA binding protein 1)
- sulf2 (sulfatase 2)
- fam47e (family with sequence similarity 47 member E)
- habp4 (hyaluronan binding protein 4)
- tnfrsf14 (TNF receptor superfamily member 14)
- rmnd1 (required for meiotic nuclear division 1 homolog)
- sh3bgrl (SH3 domain binding glutamate-rich protein like)
- lurap1 (leucine rich adaptor protein 1)
- tlr7 (toll like receptor 7)
- ern1 (endoplasmic reticulum to nucleus signaling 1)
- nck2 (NCK adaptor protein 2)
- eif5a2 (eukaryotic translation initiation factor 5A)
- ikbke (inhibitor of nuclear factor kappa B kinase subunit epsilon)
- sting1 (stimulator of interferon response cGAMP interactor 1)
- rbm22 (RNA binding motif protein 22)
- uqcc2 (ubiquinol-cytochrome c reductase complex assembly factor 2)
- tent5b (terminal nucleotidyltransferase 5B)
- nucleolin (nucleolin multifunctional protein)
- LOC100491693 (uncharacterized LOC100491693)
- igf2bp3 (insulin like growth factor 2 mRNA binding protein 3)
- frmd8 (FERM domain containing 8)
- wdr5 (WD repeat domain 5)
- mavs (mitochondrial antiviral signaling protein)
- csde1 (cold shock domain containing E1)
- panx2 (pannexin 2)
- panx1 (pannexin 1)
- syncrip (synaptotagmin binding cytoplasmic RNA interacting protein)
- tirap (toll-interleukin 1 receptor (TIR) domain containing adaptor protein)
- cgas (cyclic GMP-AMP synthase)
- il17ra (interleukin 17 receptor A)
- tent5c (terminal nucleotidyltransferase 5C)
- larp4 (La ribonucleoprotein domain family member 4)
- dazl (deleted in azoospermia-like)
- sulf1 (sulfatase 1)
- dhx29 (DEAH-box helicase 29)
- fmr1 (fragile X messenger ribonucleoprotein 1)
- frx1l (FMR1 autosomal homolog 1)
- ern2 (endoplasmic reticulum to nucleus signaling 2)
- kat7 (lysine acetyltransferase 7)
- larp1 (La ribonucleoprotein domain family member 1)
- eri1 (exoribonuclease 1)
- tet3 (tet methylcytosine dioxygenase 3)
- pym1 (PYM homolog 1, exon junction complex associated factor)
- bcdin3d (BCDIN3 domain containing RNA methyltransfease)
- tlr8 (toll like receptor 8)
- tlr3 (toll like receptor 3)
- dyrk1a (dual specificity tyrosine-(Y)-phosphorylation regulated kinase 1A)
- alkbh1 (alkB homolog 1, histone H2A dioxygenase)
- il17rel (interleukin 17 receptor E like gene 1)
- plgrkt (plasminogen receptor, C-terminal lysine transmembrane protein)
- LOC101733659
- cpeb3 (cytoplasmic polyadenylation element binding protein 3)
- trmt9bl (tRNA methyltransferase 9B like)
- trub2 (TruB pseudouridine (psi) synthase family member 2)
- batf (basic leucine zipper transcription factor, ATF-like)
- meioc.2 (meiosis-specific coiled-coil domain-containing protein MEIOC gene 2)
- sash3 (SAM and SH3 domain containing 3)
- ssb (Sjogren syndrome antigen B)
- celf4 (CUGBP, Elav-like family member 4)
- larp1b (La ribonucleoprotein domain family member 1B)
- tent4b (terminal nucleotidyltransferase 4B)
- tbk1 (TANK binding kinase 1)
- pabpc1l (poly(A) binding protein, cytoplasmic 1-like)
- pabpc4 (poly(A) binding protein cytoplasmic 4)
- anxa2 (annexin A2)
- guf1 (GTP binding elongation factor GUF1)
- dnd1 (DND microRNA-mediated repression inhibitor 1)
- lin28a (lin-28 homolog A)
- upf3a (UPF3A, regulator of nonsense mediated mRNA decay)
- hmces (5-hydroxymethylcytosine binding, ES cell specific)
